Organism: Homo sapiens
Source: ChEA3 tissue library, pancreas
Content: genes co-expressed with the factor in samples of this tissue

Co-expressed genes (300):
ZBTB45, RAB1B, SH3BP5L, HPS6, GPR137, SCYL1, INTS5, TMEM250, PEX14, TAB1, AC112497.1, ZBTB42, BAG6, CCDC102A, TWF2, PRCC, RNF187, MAF1, SLC39A1, MED16, DDX54, SPINDOC, HGH1, XKR8, ZNF408,
PTBP1, THAP11, ZNF777, STX5, TLNRD1, DVL2, UNC45A, MCRS1, PUF60, VPS37C, MEN1, ABHD8, TUBB4B, ORAI1, PPP1CA, CHST14, CCDC71, RAVER1, RBM14, ARAF, H2AX, TAX1BP3, JMJD4, EHD1, RNF40,
SGTA, DBNDD1, RBM42, RPUSD1, VEGFB, NELFB, RAB35, ADRM1, RNPEP, FLII, ARMC6, PCIF1, CHERP, KCTD17, EEFSEC, RALY, KEAP1, TRAF7, UCP2, E2F4, SUFU, NOC4L, WDR24, CDK2AP2, CORO1B,
FLOT2, LRRC20, OTUB1, DPP3, GGN, TARBP2, PIK3R2, ZNF574, FPGS, PYCR2, VARS1, PPP1R14B, PRMT2IP, GRINA, FADD, SAMD1, CTU2, ARHGDIA, RNF26, UPF1, RHOG, ZNF319, VAC14, DOK1, SF3B4,
ZMYND19, B4GALT3, RITA1, CHMP1A, UBTD1, CAPNS1, CCDC86, MLST8, SCAP, CFL1, SAC3D1, POLR2E, ARF1, RANGAP1, ADPRS, PYGO2, NPRL3, MLLT1, PELP1, MAZ, SHISA5, JMJD7, PEX10, PATZ1, GPS1,
ZNF768, MAPKAPK3, VPS51, NFYC, HYAL2, ARMC7, USP19, CPNE1, NFKBIE, SH3GL1, UBE2J2, CENPB, RELA, C19orf47, TRIM28, PCBP1, GRK6, PANK4, WIZ, RPAP1, TADA3, IFRD2, GRK6P1, MT1B, ATG4D,
PSKH1, PACSIN3, CATSPERZ, KRT18P19, SF1, EFNA4, AD000091.3, SART1, CIB2, DDX49, ZFPL1, TFE3, SRM, ZNF668, SLC27A4, SLC25A11, ACD, FARSA, NOP56P1, CTNNBIP1, SOX12, TMEM129, COX6A1P2, KLC2, RIC8A,
CTC-232H10.1, PROSER2, MED22, REXO4, C1orf198, BOK, PPP2R1A, SLC25A10, DYSF, SHMT2, ZC3H18, ATAD3A, TAF6L, B4GALT2, CCDC22, TBL3, BCL2L1, KCNS1, BAK1, CIZ1, RNF167, THAP4, ADISSP, CDK4, CCDC97,
KRT8P22, DCPS, ST6GALNAC4, WDR1, MON1A, DHRS13, ILK, U2AF2, RPL8, PTDSS2, RAD23A, SELENON, NCKIPSD, MEPCE, PSMD3, ACTB, GMEB2, GNB2, DEAF1, APEH, KCTD14, CPTP, AP1B1, PWWP2B, SDHAP3,
LBX2, TENT5B, TMEM102, TMEM115, CNPPD1, SNX17, PRPF6, CYC1, IPO4, MCM5, KRT18P40, MAEA, AKT1S1, RTN4R, INTS15, EIF5A, STRN4, FJX1, BRMS1, ZNF282, NATD1, RPS6KA4, FANCG, ACTL8, KLF16,
HNRNPA1P34, ARHGEF18, FHL3, RRP9, ATP6V0C, PRKCSH, TAF6, KRT18P10, IGSF8, RNF44, MAP7D1, CSK, LRP3, RP11-85G20.2, ZNF687, GAS2L1, CDK16, RPS5P2, NLRX1, AKT1, CHMP6, SMG5, SMARCD1, ZYX, TBC1D10B,
CDC42EP2, SNX15, CATSPER1, SARS2, GS1-184P14.2, RBM38, SLC25A22, ZNF358, NADK, HS1BP3, MGAT1, ATP6V0A4, SLC2A8, PXDC1, DYNC2I2, TAGLN2, POLG, HMGA1P1, LHX2, ENO1, APH1A, PFN1, FRAT1, CTC-360G5.8, TEDC2

Transcription factor: ZNF672 (zinc finger protein 672)
